Organism: Homo sapiens
Source: Harmonizome dataset GlyGen Glycosylated Proteins
Set type: glycan
Association: protein-ligand (chemical) associations curated from protein association studies
Measurement: association by literature curation

Genes (32):
ACE2, ACP2, APOB, ASAH1, ATRN, C4A, C4B, CEACAM6, COMP, DPP7, FKBP10, GGH, GUSB, H6PD, HPX, HYOU1, IGHM, LAMA5, LAMC1, LAMP1, LEF1, LGALS3BP, MUC5B, NCSTN, PDGFB,
PLOD1, PLOD2, PPP6R3, SCN4A, SERPINH1, SIPA1L1, SPARC

Gene set: G80920RR
Link: https://glygen.org/glycan/G80920RR
